Relations of Homo sapiens SNAI3 in curated interaction databases, through Pathway Commons

SNAI3 interacts with HDAC1 (BioGRID) [PMID 14673164]; HDAC2 (BioGRID) [PMID 14673164]; RNF123 (BioGRID) [PMID 29676528]; STRIP1 (BioGRID) [PMID 26186194]; STRN3 (IntAct/BioGRID) [PMID 26186194, 28514442]; TJP2 (IntAct/BioGRID) [PMID 26186194, 28514442, 33961781]; VIRMA (BioGRID) [PMID 29507755].